Organism: Homo sapiens
Source: Harmonizome dataset Klijn et al., Nat. Biotechnol., 2015 Cell Line Gene Expression Profiles
Set type: cell line
Association: gene-cell line associations by differential expression of gene across cell lines
Measurement: gene expression by RNA-seq

High expression (1634):
NAT9, PTRH2, RNFT1, RSAD1, PFKFB1, EMC4, INTS2, SNF8, GMNN, RPL38, APEX2, MRPL58, ZSWIM3, SUMO2, CNIH4, EDARADD, ATP5MC1, ATP5PD, HOXB7, MIR4737, RIOK2, NUDT8, SNORD4B, NUP85, TOMM70,
MRPS7, ATP5MJ, MIF4GD, SRD5A3, TLCD1, C17orf58, C18ORF21, GDPD1, CDK7, ARV1, FXYD3, SCCPDH, PEX11A, RNF135, SPATA20, PPFIBP2, SPHAR, GNPAT, CALCOCO2, CLBA1, MGC16275, PPA1, PEX2, XYLT2, HACL2,
COG2, LOC100505991, PHB1, JPT1, RAB4A, SLC38A12, MRPL27, NVL, ACADSB, EME1, SAP30BP, IFT20, TSEN54, H4C8, NUDT9, MIA3, ARMC7, MSH3, RPL23A, LYPLAL1, COMMD10, SLC25A18, TIMM9, IER5, H2BC5,
TOB1, TOB1-AS1, KCTD2, SAR1B, NDUFAF6, PSMD5, XBP1, TMED3, CINP, SLC35B1, ODF2L, HEATR6, PPP1R9B, CRIP1, BRIP1, MARCHF5, LRRC59, NT5C, MTFR1, VMP1, RABGGTB, FBXO22-AS1, FBXO22, NTPCR, DEGS1, FAM174A,
MIR4723, VMA12, CHRNA10, HES1, LIN9, RPS4X, UBE2Z, NUDT16L1, ZNF652, CZIB, GSTO2, RBIS, SNORA14B, GFUS, DNAH14, REEP5, SLC35A1, BOLA1, HINT1, USP3-AS1, FBXO28, EPN3, RPS6KB1, JMJD4, UQCRB,
FAM151B, TUBD1, RWDD2A, CREB3L4, ACACB, CDCP2, EFCAB10, LCMT1, H2BC6, TRIQK, SERHL2, PPM1D, KRTCAP2, SNORA65, NHERF1, RECQL5, USP32, PLEKHF2, PDK2, COX7C, ALG14, LOC100130093, ACSF2, MRPL55, TRAF4,
UQCRQ, NME2, ZC2HC1A, RPS14, ERMARD, MRPL15, DHRS13, SLC33A2, LMBRD1, VPS28, RPL9, BORCS7, RPL30, S100A14, LOC338667, ZNF830, TXN2, NDUFA2, HIGD2A, SRP9, ZNF16, APPBP2, SNHG16, HARS2, PEX7,
MRPL32, MIR1307, HID1, NME1, ELP2, COQ5, RPL10, PIPSL, RND1, CBR3-AS1, SLC39A6, SAYSD1, ANKRD40, SPAG5-AS1, LEO1, SERHL, NOP10, NDUFA6, NDUFB10, RPL29, TTC12, RRS1, FDXR, FAM185A, ALG13,
SNORA50C, ZNF32, NOA1, TMEM147, TIMM8B, SYNE4, LOC100506354, PYM1, ADIRF, SPOP, CFAP68, SDF2, CFAP206, ORC5, LOC100287042, TMEM45A, PMVK, FSIP1, ABCC11, FLAD1, TMEM135, SLC39A1, CADPS2, BPNT1, TMEM205,
ERAL1, TMEM62, JTB, TMEM86A, COX6C, TRMT10C, YIPF1, GPD1L, SLC25A19, MRPS21, NME1-NME2, TBCE, LYPLA1, FSAF1, CASKIN2, SNORA2C, MED7, CRAT, TRIM11, MTRES1, C9orf85, MRPS33, KCNE2, CIMAP2, ADIRF-AS1,
ZNF57, GGPS1, SNORD42A, CITED1, ST6GALNAC2, PPA2, SESN1, GUK1, ALDH3B2, TSPOAP1-AS1, METTL25, NOPCHAP1, HIGD1A, RAB25, LOC100507395, ADCY5, HEBP2, USP3, GOLGA5, TMEM97, NIT2, F12, MIR1291, IBA57, COPS5,
EMC2, PXMP4, RUSC1-AS1, MIR3620, C12orf57, SLC50A1, ZFYVE19, POLR2H, UQCR11, COA8, ZNF277, SNHG19, TMEM94, RMDN1, SUPT4H1, GINM1, ZNF350, PEX11B, RPS29, ATP6V1G1, TRIM34, GRB2, YPEL2, POLDIP2, VPS37C,
HPX, C1orf21, CD164, SNORA72, TM7SF2, RWDD1, SYNGR2, UQCRH, CCDC125, ARF1, LIMCH1, KAT7, UBL5, VPS72, C1orf35, GGCT, METTL2A, TMEM167A, CNIH1, UQCC4, PPCS, PGGT1B, PIH1D2, H2BC8, GGA3,
COX6B1, NECTIN4, RPL41, ATP6V1B1, GPR108, TNFSF10, RUSC1, SNAP47, SLC22A5, COX16, RAB2A, COX7A2, ANXA9, PRRC1, INE2, TOMM20L, SUCLG2, DCXR, TRIAP1, MRPL54, CAMLG, RRP7BP, POLR2K, NDFIP1, LYSMD1,
CARD14, EIF3E, GSKIP, COX5A, OSCP1, LLGL2, RBM34, CYB561D2, RRP15, H2AJ, CDR2L, TMEM165, MGST3, PRKAG1, ODR4, LOC100506469, XPNPEP3, SPRTN, EBAG9, MCUB, IQANK1, MIR4728, LURAP1L, NDUFA1, BLZF1,
MIR3615, TMEM70, RGS10, ZSCAN16, LAMTOR5, PET100, BCDIN3D, COPS2, CLN3, PSEN2, RPL7A, TSPAN1, ZNF517, TINCR, RHOT1, GAS5-AS1, YIF1A, HEBP1, ENSA, DNAJC17, H3P6, UFC1, ATP5MK, MRPS15, CBR3,
NANS, SPIN2A, NIPAL2, C9orf163, TTYH2, ZNF91, PPP2R5A, MIR4761, PDSS1, S100A13, ZBTB9, MTX1, UQCRBP1, EFNA1, PDZD11, SCP2, BNIP1, LOC100508408, ADSS2, RPL13AP5, RAB3D, C1QTNF12, ARPC3, SIRT3, TP53I13,
MRPL43, SYDE2, LRRC73, ZFAS1, ARL6IP5, SKA2, RPL27A, SAXO2, INTS8, RPLP0, ACOT13, RHOV, NDUFB5, PCMTD1, TFB2M, NSMCE2, MYEOV, AGGF1, MRPL9, PCAT6, TMEM69, ACBD3, FIS1, SCAMP1, ATP6V1H,
LTAP1, LOC648771, MXD3, MRPS28, SYNJ2BP-COX16, NDUFA5, RPL24, SURF2, ZBTB8A, RNF181, RPP25L, METTL18, PHF12, TSPAN15, STYX, SLC66A3, FAM234B, CERS2, CRACR2B, SDC1, PPFIA3, RPS18, SNX16, ASCC3, ZNF627,
TMEM87A, SCNM1, COQ4, RPS23, COIL, SMIM5, IFT43, COQ8A, SNORA3A, UBE2B, CSKMT, AKR1A1, TRAPPC5, SLC25A1, HSCB, UQCC6, ERBB2, MKS1, GTF2H5, CHMP4A, NDUFV3, SMIM26, KYAT3, TMEM179B, S100A16,
TACO1, IARS2, TNFAIP8L2-SCNM1, HEMK2, IRX5, BNIPL, SMARCD2, RPL32, C1orf50, RSL24D1, ALKBH2, BSX, ECE2, GRB7, POLR2G, TCAP, CHCHD1, MIR4426, TTC9, COA6, C1orf56, CHMP5, EFNA4, WDR26, LOC100652768,
ZMYND12, ELOC, UQCR10, RPL36AL, WDR20, H2AC20, SUCLG1, SELENBP1, ZNF485, TAOK1, EXOC8, H2BC4, RMND1, NTAQ1, EXOSC4, PFDN5, EOLA1, SP110, DORIP1, PABPC3, DDT, NDUFS3, LSMEM1, CYSRT1, METRN,
MAGED2, RPS13, OVGP1, DDTL, RMDN3, CCDC47, COMTD1, ZNF565, UTP18, SMIM29, LAMTOR2, STOM, MIR4742, RNF139, MESP1, RNF113A, UFL1, TTC13, TYW2, TOMM20, H2BC20P, TARS2, RPL14, ZNF581, SMIM14,
CHRNA5, ATP5F1C, ATP5PF, SULT1A3, OCIAD1, TAF5L, PRSS27, ARMC1, RPS2, DNAAF4, RPL13A, ARFIP2, LDAF1, SRP19, PLA2G12A, GRHL1, GREP1, TXNL1, PATZ1, FAM241A, LMCD1, TMCO1, SH3YL1, PGAP3, CSNK1G3,
MRPL13, SLC5A2, STARD3, TOMM6, NSA2, USP50, RSL1D1, TMEM258, SNORA69, PRUNE1, GPR160, SELENOH, SERPINI1, COMMD6, ELAPOR1, MIEN1, AIDA, ISOC1, RAB3GAP2, PRODH, RPS20, NLE1, LOC100130027, NDUFA13, SNORD1C,
APH1A, KCTD6, EIF3D, ATP5MF, BBIP1, ALDH4A1, TMEM191A, CHAD, RHOC, FAHD1, SNX31, CMBL, FAM174B, EEF1D, GALNT7, SSBP1, LAMTOR3, ALKBH7, MOCS3, NDUFB1, SLC11A1, EPB41L4A-AS1, SURF1, IDH2, SNRNP35,
CACFD1, IFT22, DLX4, EXOC6, CYB561, PSMD4, AP3S1, TMEM68, MINDY3, SQLE, RPS27, CCDC73, FNDC8, TBCC, SNORD60, HBP1, CNOT4, NDUFA3, ZNF140, TRUB2, TMEM79, ATG16L1, IPMK, ZFYVE21, KCTD3,
SLC27A3, RINT1, LOC100130547, ATG12, ST13, FBXL6, PPP1R3D, RARS1, TMEM183BP, RPS6, SNX14, TRMO, ATP6V0B, DNAJC1, PSMD13, HILPDA, SPTLC2, SLC25A16, EAPP, THOC7, ALDH9A1, RPS12, LOC100506679, C6orf62, ZBTB42,
UBE2Q1, LGALS8, SNHG11, RIDA, PIGH, DECR1, TSC22D3, SERTAD3, IDI2, HYPK, RPS8, UBE2W, FAU, TSNAX, ADIPOR1, GNPTG, TIMM23, PGRMC1, BBOF1, DAP3, PDE8B, RHOB, AK8, MRPL40, PCBD2,
MSMO1, PPT1, PEX11G, RPL34, ATP5PB, SETD3, ACOX2, THEM6, TAF1A-AS1, ZNF213, TARS3, CPNE3, SKP1, LGALS8-AS1, LOC649330, CFAP298, CATSPERH, HNRNPCL1, DND1, SNORD81, MSTO1, SDHAF1, IMMP2L, AP4M1, TP53INP1,
ACOT8, ZNF14, TATDN1, SNORA7A, MIR3654, MPC1, ARL1, B3GNT4, TBCA, MCMDC2, RAP2C, TOP6BL, TLE6, LY6G5C, GATA3, C19orf48P, EIF3K, EEF1A1, TMEM141, ELMO2, PDXDC1, CCNG2, SLX1A-SULT1A3, SUCO, IGBP1,
SLC30A5, MRPS17, H2AC17, GRINA, LRSAM1, SMPD2, PITPNC1, RPS9, NDUFB6, ERO1B, MIR1282, ISCA1, MRPL41, HOXB3, COX7B, GNMT, PDCD2, POLR1C, MIR4647, FANCF, FAM86FP, OMA1, TMEM254, CPT2, PSPN,
RPL36, WARS2, NOP53, MACIR, TMEM134, EXOSC1, BTF3L4, COPS9, TRAPPC9, ATP5F1D, CAB39L, ALAD, SNX27, MRPL50, H2BC21, COQ6, VDAC1, E2F5, RTRAF, PGBD2, RPP38, TSPAN13, STARD10, NDUFB9, NUDT17,
ETNK2, SLC2A1-DT, EIF3H, TSTD1, CRABP2, TP53RK, RAB27B, LTC4S, BAG1, EPHB3, DNAJA4, CCDC112, C8orf76, TMEM25, SDHD, DRG1, CGRRF1, RPL39, SULT2B1, COMT, LIPE, KLF4, WASHC5, DAD1, ZNF396,
LMTK3, LYSET, SDHC, VPS45, CD9, FAM110A, PTK6, ZNF524, MRPL24, WBP1, VAMP8, DLD, CELF5, ARHGEF37, BPGM, NENF, ZNF678, FBXO16, GSTZ1, SMIM22, ATOX1, EMC3, RHPN1-AS1, GLO1, FAM8A1,
FGD5, MRPL45P2, HAX1, RMND5B, PGM3, KAZALD1, CNFN, TGFB3, P2RX4, CHCHD2, SLC39A11, MAP7, ZNF254, RIPK2, MRPL22, DYNLL1, GAS5, SFXN4, RPS10, MRPS23, CTSO, UBE2F-SCLY, PEX12, ZC2HC1C, NDUFA10,
NME3, RASD1, ZNF222, LCA5L, KMO, RPS3A, ZNF467, CNPY2, KDELR1, MEGF9, FGFR4, RPL12, USP18, DLG2, ADCK2, EPB41L4A, SCYL3, PSENEN, NUBP2, BET1L, ADAM15, NACA, GATD3, ZNF205-AS1, LAPTM4A,
SNORD50A, RPL8, TMEM63A, EFNA3, MIR4680, TTC1, BHLHE40, ERG28, SNORA3B, COPB1, MAGIX, SMG8, OSTC, FDPS, DPAGT1, SNRPE, GAPDH, SNHG8, TRMT10A, SPTSSA, ZFAND1, TPRKB, TRIM3, MIR611, METTL23,
PYGO2, CFAP36, RABIF, FH, CETN2, STKLD1, STX17-AS1, MMAB, GNPNAT1, TOMM7, DRAM2, SLC12A6, N4BP3, UFD1, RPS27A, B3GAT2, SMDT1, GLUD1, SIRT4, SCO2, RBM8A, SELENOS, NDUFAB1, AUP1, TP53INP2,
AZIN1, ATP5MG, MRPL39, DPM3, ATP6V0E1, DPH5, KDM7A-DT, CYB5R1, H3-3A, SEC16A, CHD1L, BLOC1S2, LRP11, ZSWIM1, SELENOW, ZNF433, UQCRHL, NACA4P, FKBPL, TMEM132A, OLA1, CHTOP, ZNF688, TCEAL4, SPCS1,
SF3B5, DYNC2I2, CA5B, KIF28P, IMP3, TNFAIP1, TMEM268, MGST1, RNF130, SNAPIN, EIF4E, COX5B, ZNF823, ZNF425, SNORD42B, ZNF613, MAPK9, NOTCH2NLA, TMEM59, RPL35A, H2BC18, STX6, RUSF1, DCAF4, ZNF706,
LIAS, SOX13, GFER, UXT, CAST, DYNLT1, RTCA, MGAT4A, VIPR1, EPS8L1, INPP5J, TIMM13, CISH, ZNF233, PIAS3, SFT2D1, PLK2, TMEM150A, DNAJC4, COG5, H2AC7, ST3GAL1, SIDT2, HEATR4, GCSHP3,
TRMT112, NOL11, RASL11B, IL17RE, TBX10, COP1, LOC100129361, NEK8, SYPL1, EGLN1, NDUFA12, H2BC12, SSR4, CDC42SE1, SSR2, RPS25, SERF2-C15ORF63, TMEM9B, MIR4695, OXA1L, TMEM81, ATP5MF-PTCD1, ATP5F1E, ATP5PO, OSBP2,
TNRC6C, EMC9, SERF2, MCEE, EGLN3, GIN1, H4C3, NACA2, PRXL2A, TYSND1, H2BC15, MPHOSPH6, ZNF552, OAZ3, MAFG-AS1, AQP3, PUS3, NSDHL, ANKRD46, RPL10A, TBC1D30, MRRF, MIR4721, EMC7, C9orf152,
RAB11A, PTS, CAAP1, H2BC7, NANOS1, ZNF217, SNHG17, NAA20, PRDM12, SCLY, ARFGEF3, RPS15A, NPDC1, NFIA, SNX3, HYKK, ELL3, DBI, ZNF695, HDHD3, SMYD3, DIABLO, HCG25, SIL1, MRAP,
ZNF30, TAF11, TDP2, SNHG6, MUC1, CCT6B, RAB13, PDCD2L, C18orf32, CRTC2, NDUFA8, FANK1, DAPK2, HOMEZ, RACK1, SEPHS2, TIMM10, TPSG1, PSTK, ZNF774, WDR83OS, NUDT12, MRPS30, C19orf73, SUOX,
LENG1, PBDC1, CHCHD4, PCCA, AP1M2, ARRDC4, CATSPER3, RNF14, H3C4, LINC02901, ZNF675, GOLPH3L, EPRS1, NR2C2AP, RAB26, ZNF250, UBE2V2, SMAD1, ENPP1, ECD, PSMG2, SPAG1, ADPRHL1, H3C10, AK4,
SLC19A2, SLC44A2, TMEM203, LAMB2P1, ZNF385A, PAM16, PRR15L, LDLRAD1, RGS11, DHX40, PAFAH1B3, ACAA2, CDR2, TRAPPC6A, IFT27, MRPL17, TMEM87B, PGLS, ETFDH, TGFBR1, GLRX5, PSMB4, CACNB4, SNORA70, SNORA68,
WNT4, PRSS8, QRSL1, ZMAT5, THAP6, UCHL3, SFXN2, INTS3, LYPD3, MTG1, THAP2, CCDC6, LRRC37A3, SNORD32A, EXD2, YIPF6, KIAA0825, GET3, LOC100129104, SWSAP1, COMMD3, SNORA13, RAB18, MIDN, SNORA53,
LOC100507564, PA2G4P4, DOP1B, TDRKH, TST, GRHL3, EIF3L, DHRSX, NDUFC1, CREB3, C2CD2L, ILF2, DNAJB9, MTPAP, NECAP1, ACTL10, TBCK, SNORD139, MORN2, ATP8B1, FBXO6, MAP3K5, BLOC1S3, ACP4, TOB2,
FAM161B, RPL3, RABAC1, PDIA3P1, EMP2, NPRL2, PMPCB, AK9, STRA13, TRIP4, TRPS1, NT5DC1, CDK5, ARL8A, DLST, FOXP3, PRH1, ZNF410, PSTPIP2, VMO1, PADI2, FHIT, RAMAC, NFKBIL1, SNORD4A,
ZNF443, KGD4, TPD52, BCDIN3D-AS1, NSMCE1, TMEM223, ENY2, NEU1, WDR25, ZFP62, PDCD4, CCDC90B, GM2A, CLVS1, MKRN1, GPR137B, GOLM1, MTA3, PSMC2, PRKCD, ZNF20, PLLP, SNORA10, MYG1, RPS24,
ZNF487, P4HTM, TUFT1, CORO2A, PHF5A, HNRNPA1P10, RPS21, CASTOR1, KLHDC2, MSRB1, SLIRP, SNORD52, VIRMA, COX7A2L, ATP23, SNRPD2, HMGB3, UBE2E2, CCDC192, PRELID1, LOC642236, GMPR2, FRAT2, NDUFAF1, TMEM65,
GDI2, PRORP, ABHD5, NME7, TRAPPC4, GLUD2, TTC39A, LCMT2, MRPL34, RPL6, C19orf53, TTC39B, ZRSR2, MATK, H2AC13, GCAT, SMPDL3A, SNORD38B, SYS1, CLMN, NAXE, CCDC117, TCTN1, SHARPIN, MRPS35,
TOMM22, LOC554206, MDP1, NAPG, ANKRD37, SLC25A29, CRNKL1, PPP1R27, NUDCD1, SNORA20, GEMIN7, POLR3C, ABHD1, DCAF13, ATP5MC2, H1-2, RINL, ALDH6A1, SLC67A1, LIG3, POLR2I, UROS, RPS19BP1, WEE2-AS1, MINDY1,
COX8A, TSFM, TMBIM4, ARRDC1, MYCBP, PSCA, TCAIM, MFSD2A, RPL15, NUP210L, LSMEM2, PSMA5, ATP6V0E2, ZNF658, GRIN3A, HEXA-AS1, ZHX1-C8orf76, EIF3M, PMM2, TMEM50B, SYAP1, ATP5F1EP2, FRMD4A, SNORD15A, JUNB,
LTBR, DNAJB6, PPIL6, PQBP1, NHERF2, ZFYVE16, CHRNA3, DERL1, GJA9-MYCBP, CLU, ATP6V1F, GGACT, WASL, ERBB3, PNKD, SQOR, SNRNP25, POP7, EIF3IP1, EEF2K, ABHD15, KDM5B, EIF3F, SAT2, GDPD3,
LAPTM4B, AIMP1, YBEY, MTO1, THUMPD1, NTHL1, RABGGTA, NSUN4, DNAL4, FOXP1, NEDD8, RPS6KB2, SLC17A5, ERGIC1, BAMBI, PTENP1, CHURC1-FNTB, BPHL, UBAC2, ZNRF2, RIGI, TRAPPC6B, ISOC2, VPS11, ZNF280D,
ALG6, UBR7, ERGIC2, TCEAL1, RPS11, BST2, CCT8, ARSG, TM9SF2, MXI1, LRRC8E, NSMCE3, MRPL36, SNORA25, SLC11A2, MIR1244-1, CDC37L1, PRDX2, ABCC5, CYC1, TMC4, DNAJC15, IFIH1, DDRGK1, DPY30,
RCL1, ANO10, SNU13, SGF29, DDX20, WDR38, DNAAF2, PSMC5, WDR83, GCNT1, TTC8, NAPA-AS1, PTEN, PPP6C, FBXO4, ZNF34, CNBD2, NRL, RFESD, TENT5C, PRPF6, MCOLN1, TSG101, RNASE4, ZNF77,
ZNF687, DCAF10, UGDH, ZNF155, WFDC21P, TMC6, UQCRC2, ACKR2, MGST2, PGCKA1, ATOSA, SEC61B, PLBD1, NOSTRIN, MRPS18A, LOC100505549, GID8, ZNF786, RSPH1, ABHD11, PLGRKT, ALDH7A1, MTERF3, FEM1C, TPRN,
IFNGR1, TAF9B, MMUT, REEP6, BOLA2B, CHP1, RPSA, LIN37, CCDC149, INO80B-WBP1, SNORA26, PDE4DIP, SNHG5, GON7, MTRNR2L8, SUSD2, CIAO2A, SNX2, SLMO2-ATP5E, ADPRS, PYCR1, FBXL22, TIMM10B, ZNHIT2, PIN4,
TMEM40, DNAJA3, MVK, SELENOK, RNF115, MIR555, EIF3I, BCAS3, RASAL1, TOP1P1, ISG20L2, MPP7, ELOVL1, MIMS2, CCSAP, MCAT, SLC44A4, GABPB2, CGREF1, GIT1, ITPRIPL2, PIERCE2, TJP3, RNASET2, HHIPL2,
TERF1, SDHAF4, SYNGR1, HSD17B12, MBLAC1, ZNF354A, PARGP1, RPL31, NLK, OXR1, SPATA7, PEX3, SLC25A26, DTWD2, ETFA, NKAPD1, PLAA, ABCB7, LRRCC1, DNAJC12, IER3IP1, ZSCAN21, TCAF2, PRDX6, BORCS6,
RPS10-NUDT3, SLC35D4, PPP3CB, SMIM7, ADHFE1, SNHG7, SKIC8, MIR3682, AP1AR, MFSD8, TSLIG3C, IMPACT, UBE2V1, SRSF8, CBY1, MIR9-3HG, PYCR3, ITPKC, BTF3, SOD1, EIF2B5, SIDT1, OST4, PAPSS2, SLC2A8,
NDRG1, TMEM150C, SATL1, WWP1, GTF2B, TRIM36, FAM220A, PIK3R3

Low expression (4):
LOC100506325, PAN3-AS1, BAZ1B, PDPR

Gene set: HCC2218
disease: primary ductal carcinoma (Cell Line Ontology, CLO_0003652)
